# TP63 (tumor protein p63)

Organism: Homo sapiens
Source: ChEA3 tissue library, brain
Content: genes co-expressed with the factor in samples of this tissue

Co-expressed genes (300):
CTB-60B18.23, WNT6, CLDN6, RHOXF1P3, EDDM3A, CDH1, COL17A1, SLC2A3, ADAMTSL4, GDF6, BCAM, SEMA3D, ANO9, DSP, TINAGL1, SP6, MFSD6L, VGLL1, FREM2, ITGB6, KRT18, GRHL2, KRTAP19-1, VIT, KANK4,
LYPD6B, SPINT1, CDH3, CGB7, KRT8, RHOXF1P2, GABRP, RHOXF1P1, CASR, TBX3, PRSS8, ANXA3, STK26, HPGD, EPCAM, VTCN1, AMOT, KB-1269D1.8, HAND1, DSG2, ESRP1, SACK1B, CLDN7, GATA3, IGF2,
SLC27A6, RBBP8NL, HAPLN1, LGALS16, AP1M2, CTSV, ADAMTS18, PKP2, FBXL21P, ST14, HSPG2, ISYNA1, TPM1, TPSP2, DSC2, BNC1, CDX2, RP11-459D22.1, CDC50B, ERVV-2, NTF4, PKP3, PERP, SPINT2, BAMBI,
F11R, KDF1, MYL7, KRT19, MAB21L4, PERM1, FERMT1, ITGA9, CTB-60B18.22, CGN, OVOL1, CRISP3, CST6, RAB25, EPS8L2, LRATD2, CDC42BPG, MDK, IRF6, MXRA5, PRSS22, CXCL14, LIPM, LCP1, CRYGN,
LAMA5, LAMB1, SH2D4A, ARHGAP28, CPZ, IQGAP2, CRYBG2, CLDN4, PPP1R13L, CTAGE8, PDGFC, POGLUT3, YAP1, TEAD3, PLEKHN1, NBEAL2, S100A11, WDR86, LRP2, ERRFI1, MME, RGL3, STXBP2, PRR15, TINCR,
WNT2, GPR87, LAMC2, HCAR1, PPL, FBN3, RBM47, GALNT3, ARSI, SLCO2A1, MAGEA11, ERP27, SINHCAF, P2RY2, SLC16A10, ARHGEF5, SLC38A1, NLRP7, JUP, ASCL4, TES, TMEM82, AC069513.1, ARHGAP29, CNN2,
MYO1D, CAPN6, PHLDB2, CYP24A1, HAND2, ARHGEF34P, PLSCR5, DAG1, SVIL, ADGRG6, MAN1A1, RP5-1155K23.4, ZBED2, DMKN, PTPRF, ENPEP, RBPMS, HMGA2, ARHGAP8, ENTPD8, CDC42SE1, SACK1H, SLFN13, EPHA1, PRRG4,
ARID3B, TJP3, SIGLEC6, PDLIM1, ANKRD63, STX3, TFAP2A, KIAA1217, RPL17P45, OR10A3, SMTNL2, AJUBA, UTS2R, ST3GAL1, SLC25A6P1, HCAR2, MBNL3, KRT7, ARID3A, CGB8, DLX3, ZNF185, C1QTNF6, NRK, GLB1,
GALNT6, CREB3L2, ARHGEF16, PTK7, GPC3, RBMS1, SYTL1, KRT18P45, CLCN5, DENND1C, ENTPD4, FUT4, CTD-2571E19.3, TDRP, HOXB1, PGLYRP4, PRAG1, PRRT4, B4GALT1, TNFRSF19, SLC7A5, EMP2, CTAGE4, XAGE2, BMP4,
STT3B, DIAPH3, MTND4P20, EDDM3B, RP11-244E17.1, DOK4, ESRP2, ELF3, TNFSF15, C6orf132, IKZF3, STAP2, BMF, CGB5, FRAS1, TMEM54, WNT10A, PAWR, PRSS12, TBC1D1, LUM, PLS3, KCNK5, CCBE1, MPZL1,
COL18A1, NPBWR1, KREMEN2, COL3A1, RP11-307A17.2, SSC4D, ZFP42, NHSL3, ST6GALNAC2, KCNK6, SACK1F, MMP9, L1TD1, RP11-758I14.3, FBLN1, LAPTM4A, PRTG, MEGF6, LSR, TRIM6, CBLC, ALDH3B2, FBLIM1, MOV10, TBL1X,
CCDC38, PAGE4, PRSS16, NECTIN2, SLC6A4, GREP1, KRT8P45, COL4A5, FZD6, OLFML1, OR4C45, P2RY6, GREB1L, IGF2BP3, NECTIN4, RP1-206D15.5, SEMA3F, HEPH, EIF2S3, EZR, B3GNT2, COL4A6, LAMA1, ARHGEF35, MANBA
